Organism: Mus musculus
Source: Gene Ontology annotations
Aspect: biological process
Evidence codes: IDA direct assay

Genes annotated directly (1):
- Fabp1 (fatty acid binding protein 1, liver): acts upstream of or within, IDA PMID:34370295

GO term: response to paracetamol
Any process that results in a change in state or activity of a cell or an organism (in terms of movement, secretion, enzyme production, gene expression, etc.) as a result of a paracetamol stimulus.
Identifier: GO:1901554
Synonyms: response to acetaminophen
Parent terms: is a response to nitrogen compound; is a response to oxygen-containing compound
